Organism: Homo sapiens
Source: miEAA, NPInter mature

microRNAs (9):
hsa-miR-125b-5p, hsa-miR-137-3p, hsa-miR-149-3p, hsa-miR-223-3p, hsa-miR-29a-5p, hsa-miR-29b-2-5p, hsa-miR-3064-3p, hsa-miR-491-3p, hsa-miR-6504-3p

microRNA set: SUGP2
